Anoplius samariensis: curated Gene Ontology annotations
Source: UniProt-GOA
Evidence codes: EXP inferred from experiment

extracellular region (cellular component, GO:0005576)
- A6P331 (As-peptide 126): located in, EXP PMID:11992505
- Q589G4 (Kunitz-type serine protease inhibitor As-fr-19): located in, EXP PMID:15823549
- P0C005 (Anoplin): located in, EXP PMID:11006592
- P69391 (Alpha-pompilidotoxin): located in, EXP PMID:9756356
